Transcription factor: ZNF451 (zinc finger protein 451)
Species: Homo sapiens
Database: ChEA3 tissue library, upper GI
Content: genes co-expressed with the factor in samples of this tissue

Co-expressed genes (300):
TRIM60P18, HADHAP1, TRMT112P6, NRBF2P3, NF1P9, KRT90P, RP11-1084J3.1, KRTAP5-7, SPDYE22P, PRDM13, SPMIP3, EEF1DP4, C11orf21, PAICSP4, RP11-428L21.2, SERPINI1, AC002543.2, RP11-453D16.2, C2orf15, RP11-32P22.1, ACSM4, RHAG, PPIAP31, GAPDHP76, TMPRSS9,
HMBS, CICP11, CR1L, KLF1, GNGT2, ALOX12P2, BPIFC, NTAN1P3, HBBP1, TCL1A, YPEL4, EPB42, USP9YP4, DMRT2, GCM1, RP11-266L9.1, ALAS2, PHOSPHO1, RUNDC3A, TSPAN32, TMCC2, GYPA, HBQ1, AMY1A, TENT5C,
LPIN2, GLRX5, SLC25A39, ARL4A, AHSP, TRIM58, SELENBP1, FGFR1OP2, KEL, FAM217A, ARG1, ANKRD55, SLC25A37, RP11-195F19.5, GGNBP1, SECISBP2, HPS1, RPL21P122, TEC, LYL1, RAB2B, FECH, ANKRD26P1, DCUN1D1, GYPB,
CYP4X1, ARL13B, PLEK2, AC004824.1, AC004824.2, KCNJ10, RP11-341D18.2, TMX3, ATP13A5, SCN2B, C9orf78, TMEM14B, ATG4A, PPME1, DNAAF6, OSBP2, AMY1B, HSPB2-C11orf52, MYO18A, MPP1, H2BC11, SLC18A1, BLVRB, MSMO1, E2F2,
COG2, FABP7, CWC22, CCNDBP1, FBXW4P1, NUFIP2, ZGRF1, GMPR, MRPS35, MAP1LC3B, BPGM, CA13, RP11-74M13.4, MED16, HSPB2, RNF123, AKR1B15, ZBTB8A, ZNF556, CCDC144BP, NT5DC4, NDEL1, R3HDM4, NCOA4, MLANA,
SEC14L3, KCNK5, HBM, TCP11L2, ZNF44, IQCF3, CASP16P, CPEB4, CTD-2319I12.10, PLA2G2C, OAZ1, HBP1, BCL2L1, MAP4K3, POM121L1P, RP11-242C24.2, PUS10, RIPOR3, TESC, TRPC6, ZNF439, MIMS2, ANKRD50, GCKR, NARF,
RP11-252A24.2, LRP6, MOSPD1, ANKFY1, MARF1, NEIL2, GTF2B, R3HDM1, WDR26, MYO15A, CCNB3P1, MORC3, RARRES1, CDKN2D, CD177, GJA9, SLC4A1, ETNK1, GAPDHP1, H1-2, ACP1, FAM181B, GAB4, ANKRD36BP2, GUK1,
NBPF2P, SMPD4P1, PPP1R1C, TRMO, SSBP2, RAP2C, DYRK3, FOXO4, RP11-437B10.1, PLIN5, RP1-303A1.1, SPHAR, GYPC, RP1-101G11.2, CHID1, RP4-764D2.1, AC130464.1, MIB1, ISCU, NUGGC, KDM7A, ELOF1, ACSM2A, USP15, ZNF8,
SLC2A1, PSMF1, TRPV2, NAP1L6P, GSDMB, CDKL2, HECTD4, LYRM9, TFPI, COX4I2, DNAJB14, ATP1A4, UBB, ACAN, PDCD10, ZBTB40, LHPP, METTL16, SESN3, RP11-15J10.8, FLCN, RAD23A, HEMGN, NID1, VCAN,
RP11-648O15.1, SCN7A, ATG14, METTL21EP, PCGF5, KB-1980E6.2, CMYA5, CHST11, SMCHD1, STK17B, ZG16B, FBXO9, BLTP1, CNPPD1, XIAP, SEC14L1, MTMR12, ARHGAP31, SLC25A19, SPTB, ST6GALNAC4, CTB-33G10.1, STOM, TGFBR3, EDNRA,
PPP2R5B, SVEP1, RP11-147I3.1, VPS37A, DCK, RBM14-RBM4, TTLL2, UBR3, AVIL, TIMM17B, TRIM2, FBXO36, RPL13AP23, ZDHHC2, RP11-646I6.3, PIM1, RP11-793K1.1, RPL31P35, TANK, TEAD2, DNAJC27, SEC62, HRH4, COL3A1, SLC2A5,
CEP97, OTUD5, NFE2, CCDC62, PDGFRA, CHIC2, AC108059.2, SLC31A1, ZIM3, PRRX1, MACO1, PABIR1, CYP2B7P, ASCC2, ZNF544, CEP19, ZNF283, TMEM200B, RAP1GAP, MBD5, TMEM245, BCLAF1, RP11-54D18.2, GTF2IRD2P1, SLC25A24
